Factor: HIF1A (hypoxia inducible factor 1 subunit alpha) (part 9 of 9)
Species: Homo sapiens
Database: GTRD 20.06
Method: at least one ChIP-seq meta-cluster of the factor in the promoter, -1000 to +100 bp from the transcription start site

Bound genes, continued:
STXBP5L, STXBP6, STYK1, STYX, STYXL1, SUB1, SUCLA2, SUCLA2-AS1, SUCLG1, SUCLG2, SUCLG2-DT, SUCO, SUDS3, SUFU, SUGCT, SUGP1, SUGP2, SUGT1, SUGT1-DT, SUGT1P1, SUGT1P3, SUGT1P4-STRA6LP, SUGT1P4-STRA6LP-CCDC180, SULF1, SULF2,
SULT1A1, SULT1A2, SULT1B1, SULT1C2, SULT1C4, SULT1E1, SULT2B1, SULT4A1, SULT6B1, SUMF2, SUMO1, SUMO2, SUMO2P12, SUMO2P14, SUMO2P19, SUMO3, SUN1, SUN2, SUN3, SUOX, SUPT16H, SUPT20H, SUPT3H, SUPT4H1, SUPT5H,
SUPT6H, SUPT7L, SUPV3L1, SURF1, SURF2, SURF4, SUSD1, SUSD3, SUSD4, SUSD6, SUV39H1, SUV39H2, SUZ12, SV2B, SV2C, SVBP, SVEP1, SVIL, SVIL-AS1, SVIP, SVOP, SVOPL, SWAP70, SWI5, SWSAP1,
SWT1, SYAP1, SYBU, SYCE1L, SYCE2, SYCE3, SYCP1, SYCP2, SYCP2L, SYDE1, SYDE2, SYF2, SYMPK, SYN1, SYN2, SYN3, SYNC, SYNCRIP, SYNCRIPP1, SYNDIG1, SYNDIG1L, SYNE1, SYNE2, SYNE3-AS1, SYNE4,
SYNGAP1, SYNGR1, SYNGR2, SYNGR3, SYNGR4, SYNJ1, SYNJ2, SYNJ2-IT1, SYNJ2BP, SYNJ2BP-COX16, SYNM, SYNPO, SYNPO2, SYNPO2L, SYNPO2L-AS1, SYNPR, SYNRG, SYP, SYPL1, SYPL2, SYS1, SYS1-DBNDD2, SYT1, SYT11, SYT12,
SYT13, SYT14, SYT17, SYT3, SYT4, SYT5, SYT6, SYT7, SYT8, SYT9, SYT9-AS1, SYTL1, SYTL2, SYTL3, SYTL4, SYVN1, SZRD1, SZT2, TAAR2, TAAR4P, TAB1, TAB2, TAB3, TACC1, TACC2,
TACC3, TACO1, TACR1, TACR1-AS1, TACR2, TADA1, TADA2A, TADA2B, TADA3, TAF1, TAF10, TAF11, TAF12, TAF13, TAF15, TAF1A, TAF1A-AS1, TAF1B, TAF1C, TAF1D, TAF2, TAF3, TAF4, TAF4B, TAF5,
TAF5L, TAF6, TAF6L, TAF7, TAF8, TAF9, TAF9B, TAFA1, TAFA2, TAFA5, TAFAZZIN, TAGAP-AS1, TAGLN2, TAGLN3, TAL1, TALDO1, TAMM41, TANC1, TANC2, TANGO2, TANGO6, TANK, TAOK1, TAOK2, TAOK3,
TAP1, TAP2, TAPBP, TAPBPL, TAPT1, TAPT1-AS1, TARBP1, TARBP2, TARDBP, TARID, TARS1, TARS2, TARS3, TAS1R1, TAS1R2, TAS1R3, TAS2R1, TAS2R31, TASOR, TASOR2, TASP1, TAT-AS1, TATDN1, TATDN2, TATDN3,
TAX1BP1, TAX1BP1-AS1, TAX1BP3, TBATA, TBC1D1, TBC1D10A, TBC1D10B, TBC1D12, TBC1D13, TBC1D14, TBC1D15, TBC1D16, TBC1D17, TBC1D19, TBC1D2, TBC1D20, TBC1D22A, TBC1D22B, TBC1D23, TBC1D24, TBC1D25, TBC1D2B, TBC1D30, TBC1D31, TBC1D32,
TBC1D3P7, TBC1D4, TBC1D5, TBC1D8, TBC1D8-AS1, TBC1D8B, TBC1D9, TBC1D9B, TBCA, TBCB, TBCC, TBCCD1, TBCD, TBCEL, TBCK, TBK1, TBKBP1, TBL1X, TBL1XR1, TBL2, TBL3, TBP, TBPL1, TBX1, TBX10,
TBX15, TBX2, TBX3, TBX6, TBXA2R, TBXAS1, TBXT, TC2N, TCAF1, TCAIM, TCAM1P, TCAP, TCEA1, TCEA2, TCEA3, TCEAL1, TCEAL2, TCEAL3, TCEAL4, TCEAL7, TCEAL8, TCEAL9, TCEANC, TCEANC2, TCERG1,
TCF12, TCF15, TCF19, TCF20, TCF25, TCF3, TCF4, TCF4-AS1, TCF7, TCF7L1, TCF7L2, TCFL5, TCHP, TCIM, TCIRG1, TCN1, TCN2, TCOF1, TCP1, TCP11, TCP11L1, TCP11L2, TCTA, TCTN1, TCTN2,
TCTN3, TDG, TDH, TDH-AS1, TDO2, TDP1, TDP2, TDRD10, TDRD3, TDRD5, TDRD7, TDRG1, TDRKH, TDRKH-AS1, TDRP, TEAD1, TEAD2, TEAD3, TEAD4, TEC, TECPR1, TECPR2, TECR, TEDC1, TEDC2,
TEDC2-AS1, TEF, TEFM, TEKT1, TEKT3, TELO2, Telomerase-vert, TEN1, TEN1-CDK3, TENM2, TENM3, TENM4, TENM4-AS1, TENT2, TENT4A, TENT4B, TENT5A, TENT5B, TENT5C, TENT5C-DT, TENT5D, TEP1, TEPSIN, TERC, TERF1,
TERF2, TERLR1, TERT, TES, TESC, TESK1, TESK2, TESMIN, TET1, TET2, TET3, TEX10, TEX12, TEX14, TEX15, TEX2, TEX22, TEX26-AS2, TEX261, TEX264, TEX30, TEX38, TEX41, TEX47, TEX54,
TEX55, TEX9, TFAM, TFAP2A, TFAP2C, TFAP2D, TFAP4, TFB1M, TFB2M, TFCP2, TFCP2L1, TFDP1, TFDP2, TFE3, TFEB, TFEC, TFF3, TFG, TFIP11, TFIP11-DT, TFPI, TFPI2, TFPT, TFR2, TFRC,
TG, TGDS, TGFA, TGFB1, TGFB1I1, TGFB2, TGFB3, TGFBI, TGFBR1, TGFBR2, TGFBR3, TGFBR3L, TGIF1, TGIF2, TGIF2-RAB5IF, TGILR, TGM1, TGM2, TGM4, TGM5, TGM7, TGOLN2, TGS1, THADA, THAP1,
THAP10, THAP11, THAP12, THAP12P3, THAP2, THAP3, THAP4, THAP5, THAP6, THAP7, THAP7-AS1, THAP8, THAP9, THAP9-AS1, THBD, THBS1, THBS2, THBS3, THBS3-AS1, THBS4, THBS4-AS1, THEM4, THEM6, THEMIS, THEMIS2,
THG1L, THNSL1, THNSL2, THOC1, THOC2, THOC3, THOC5, THOC6, THOC7, THOP1, THRA, THRAP3, THRB, THSD1, THSD4, THSD4-AS1, THSD7A, THTPA, THUMPD1, THUMPD2, THUMPD3, THUMPD3-AS1, THYN1, TIA1, TIAL1,
TIAM1, TIAM1-AS1, TIAM2, TICAM1, TICAM2, TICRR, TIFA, TIGAR, TIGD1, TIGD2, TIGD3, TIGD4, TIGD5, TIGD6, TIGD7, TILRLS, TIMCC, TIMELESS, TIMM10, TIMM10B, TIMM13, TIMM17A, TIMM17B, TIMM21, TIMM22,
TIMM23, TIMM23B, TIMM29, TIMM44, TIMM50, TIMM8A, TIMM8B, TIMM9, TIMMDC1, TIMP1, TIMP2, TIMP3, TINAGL1, TINCR, TINF2, TIPARP, TIPE1, TIPE3, TIPIN, TIPRL, TIRAP, TIRAP-AS1, TJAP1, TJP1, TJP2,
TJP3, TK1, TK2, TKFC, TKT, TLCD1, TLCD2, TLCD3A, TLCD3B, TLCD4, TLCD4-RWDD3, TLCD5, TLDC2, TLE1, TLE1-DT, TLE2, TLE3, TLE4, TLE5, TLE6, TLK1, TLK2, TLK2P2, TLL1, TLL2,
TLN1, TLN2, TLNRD1, TLR1, TLR2, TLR4, TLR5, TLR6, TLR7, TLX2, TM2D1, TM2D2, TM2D3, TM4SF1, TM4SF1-AS1, TM4SF19, TM4SF19-AS1, TM4SF4, TM7SF2, TM7SF3, TM9SF1, TM9SF2, TM9SF3, TM9SF4, TMA16,
TMA7, TMA7B, TMBIM1, TMBIM4, TMBIM6, TMC1, TMC3, TMC4, TMC5, TMC6, TMC7, TMC8, TMCC1, TMCC1-DT, TMCC2, TMCC3, TMCO1, TMCO2, TMCO4, TMCO6, TMED1, TMED10, TMED2, TMED3, TMED4,
TMED5, TMED7, TMED7-TICAM2, TMED8, TMED9, TMEFF1, TMEFF2, TMEM100, TMEM101, TMEM102, TMEM105, TMEM106A, TMEM106B, TMEM106C, TMEM107, TMEM108, TMEM109, TMEM109-DT, TMEM11, TMEM11-DT, TMEM115, TMEM116, TMEM117, TMEM120A, TMEM120B,
TMEM121, TMEM121B, TMEM123, TMEM123-DT, TMEM125, TMEM126A, TMEM126B, TMEM127, TMEM128, TMEM129, TMEM130, TMEM131, TMEM131L, TMEM132A, TMEM132B, TMEM132D-AS1, TMEM134, TMEM135, TMEM138, TMEM140, TMEM141, TMEM143, TMEM144, TMEM145, TMEM147,
TMEM147-AS1, TMEM14A, TMEM14B, TMEM14B-DT, TMEM14C, TMEM150A, TMEM150B, TMEM151B, TMEM154, TMEM156, TMEM158, TMEM160, TMEM161A, TMEM161B, TMEM161B-DT, TMEM163, TMEM164, TMEM165, TMEM167A, TMEM167B, TMEM167B-DT, TMEM168, TMEM169, TMEM17, TMEM170A,
TMEM170B, TMEM171, TMEM175, TMEM177, TMEM178A, TMEM178B, TMEM179, TMEM179B, TMEM18, TMEM18-DT, TMEM181, TMEM182, TMEM183A, TMEM184A, TMEM184B, TMEM184C, TMEM185A, TMEM185B, TMEM186, TMEM187, TMEM191A, TMEM191B, TMEM191C, TMEM192, TMEM198,
TMEM198B, TMEM200A, TMEM200B, TMEM200C, TMEM201, TMEM203, TMEM205, TMEM208, TMEM209, TMEM213, TMEM214, TMEM216, TMEM217, TMEM218, TMEM219, TMEM220, TMEM220-AS1, TMEM221, TMEM222, TMEM223, TMEM225B, TMEM229B, TMEM230, TMEM231, TMEM232,
TMEM234, TMEM237, TMEM238, TMEM242, TMEM243, TMEM244, TMEM245, TMEM246-AS1, TMEM248, TMEM25, TMEM250, TMEM252, TMEM252-DT, TMEM253, TMEM254, TMEM255B, TMEM256, TMEM258, TMEM259, TMEM26, TMEM26-AS1, TMEM260, TMEM263, TMEM263-DT, TMEM266,
TMEM267, TMEM268, TMEM271, TMEM273, TMEM274P, TMEM275, TMEM30A-DT, TMEM33, TMEM35B, TMEM37, TMEM38A, TMEM39A, TMEM39B, TMEM40, TMEM41A, TMEM41B, TMEM42, TMEM43, TMEM44, TMEM45A, TMEM45B, TMEM47, TMEM50A, TMEM50B, TMEM51,
TMEM51-AS1, TMEM51-AS2, TMEM52, TMEM52B, TMEM53, TMEM54, TMEM59, TMEM59L, TMEM60, TMEM61, TMEM62, TMEM63A, TMEM63B, TMEM63C, TMEM64, TMEM65, TMEM67, TMEM68, TMEM69, TMEM70, TMEM71, TMEM72, TMEM72-AS1, TMEM74, TMEM74B,
TMEM79, TMEM80, TMEM82, TMEM86A, TMEM87A, TMEM87B, TMEM89, TMEM8B, TMEM9, TMEM91, TMEM92, TMEM92-AS1, TMEM94, TMEM95, TMEM97, TMEM97P1, TMEM98, TMEM9B, TMF1, TMIGD3, TMLHE, TMOD1, TMOD2, TMOD3, TMPO,
TMPO-AS1, TMPOP2, TMPPE, TMPRSS11A, TMPRSS11BNL, TMPRSS11D, TMPRSS11E, TMPRSS11F, TMPRSS13, TMPRSS3, TMPRSS6, TMPRSS7, TMSB10, TMSB15A, TMSB15B, TMSB4X, TMSB4XP4, TMT1A, TMT1B, TMTC1, TMTC2, TMTC3, TMTC4, TMUB1, TMUB2,
TMX1, TMX2, TMX2-CTNND1, TMX3, TMX4, TNC, TNFAIP1, TNFAIP3, TNFAIP6, TNFAIP8, TNFRSF10A, TNFRSF10A-DT, TNFRSF10B, TNFRSF10B-AS1, TNFRSF10C, TNFRSF10D, TNFRSF11A, TNFRSF11B, TNFRSF12A, TNFRSF13C, TNFRSF14, TNFRSF18, TNFRSF19, TNFRSF1A, TNFRSF1B,
TNFRSF21, TNFRSF6B, TNFRSF8, TNFRSF9, TNFSF10, TNFSF12, TNFSF12-TNFSF13, TNFSF13, TNFSF15, TNFSF18, TNFSF9, TNIK, TNIP1, TNIP2, TNK1, TNK2, TNKS, TNKS2, TNKS2-DT, TNNC2, TNNI1, TNNI3, TNNI3K, TNNT1, TNNT2,
TNNT3, TNPO1, TNPO2, TNPO3, TNRC18, TNRC6A, TNRC6B, TNRC6C, TNRC6C-AS1, TNS1, TNS2, TNS2-AS1, TNS3, TNS4, TNXB, TOB1, TOB1-AS1, TOB2, TOE1, TOGARAM1, TOGARAM2, TOLLIP, TOLLIP-DT, TOM1, TOM1L1,
TOM1L2, TOMM20, TOMM20L, TOMM22, TOMM34, TOMM40, TOMM40L, TOMM5, TOMM6, TOMM7, TOMM70, TONSL, TOP1, TOP1MT, TOP2A, TOP2B, TOP3A, TOP3B, TOP6BL, TOPBP1, TOPORS, TOR1A, TOR1AIP1, TOR1AIP2, TOR1B,
TOR2A, TOR3A, TOR4A, TOX2, TOX3, TOX4, TP53, TP53AIP1, TP53BP1, TP53BP2, TP53I11, TP53I13, TP53I3, TP53INP1, TP53INP2, TP53RK, TP53TG1, TP53TG5, TP73, TPBG, TPBGL, TPCN1, TPCN2, TPD52, TPD52L1,
TPD52L2, TPGS1, TPGS2, TPH2, TPI1, TPI1P2, TPK1, TPM1, TPM2, TPM3, TPM3P9, TPM4, TPMT, TPP1, TPP2, TPPP, TPR, TPRA1, TPRG1, TPRG1L, TPRKB, TPRN, TPRXL, TPSG1, TPST1,
TPST2, TPT1, TPTE2-AS1, TPX2, TRA2A, TRA2B, TRABD, TRABD-AS1, TRABD2B, TRAC, TRADD, TRAF1, TRAF2, TRAF3, TRAF3IP2, TRAF3IP2-AS1, TRAF4, TRAF5, TRAF6, TRAF7, TRAFD1, TRAIP, TRAJ4, TRAJ48, TRAJ52,
TRAJ6, TRAJ61, TRAJ7, TRAK1, TRAK2, TRAM1, TRAM1L1, TRAM2, TRAM2-AS1, TRANK1, TRAP1, TRAPPC1, TRAPPC10, TRAPPC11, TRAPPC12, TRAPPC13, TRAPPC14, TRAPPC2, TRAPPC2B, TRAPPC2L, TRAPPC3, TRAPPC4, TRAPPC5, TRAPPC6A, TRAPPC6B,
TRAPPC8, TRAPPC9, TRARG1, TRAT1, TRAV10, TRAV12-2, TRAV13-1, TRAV13-2, TRAV17, TRAV18, TRAV2, TRAV21, TRAV24, TRAV25, TRAV3, TRAV36DV7, TRAV40, TRAV5, TRAV6, TRAV8-3, TRAV8-6, TRBJ2-1, TRBJ2-2, TRBV12-2, TRBV13,
TRBV14, TRBV20-1, TRBV20OR9-2, TRBV23-1, TRBV23OR9-2, TRBV27, TRBV29OR9-2, TRBV30, TRBV5-7, TRBV6-3, TRBV7-3, TRBV8-1, TRBVB, TRCR1, TRD-AS1, TRDMT1, TREH, TREM1, TREML1, TRERF1, TREX1, TREX2, TRGJ1, TRGV1, TRGV4,
TRGV5, TRGV5P, TRGV7, TRGV9, TRHDE, TRIAP1, TRIB1, TRIB2, TRIB3, TRIDDENT, TRIM11, TRIM11-AS1, TRIM13, TRIM14, TRIM15, TRIM16, TRIM16L, TRIM17, TRIM2, TRIM21, TRIM22, TRIM23, TRIM24, TRIM25, TRIM26,
TRIM27, TRIM28, TRIM29, TRIM3, TRIM32, TRIM33, TRIM34, TRIM35, TRIM36, TRIM37, TRIM38, TRIM39, TRIM4, TRIM41, TRIM44, TRIM45, TRIM46, TRIM47, TRIM49B, TRIM49D1, TRIM5, TRIM52, TRIM53CP, TRIM54, TRIM55,
TRIM56, TRIM58, TRIM59, TRIM59-IFT80, TRIM6, TRIM6-TRIM34, TRIM62, TRIM63, TRIM64FP, TRIM65, TRIM66, TRIM67, TRIM68, TRIM69, TRIM7, TRIM71, TRIM8, TRIM9, TRIO, TRIOBP, TRIP10, TRIP11, TRIP12, TRIP13, TRIP4,
TRIP6, TRIQK, TRIR, TRIT1, TRMO, TRMT1, TRMT10A, TRMT10B, TRMT10BP1, TRMT10C, TRMT11, TRMT112, TRMT13, TRMT1L, TRMT2A, TRMT2B, TRMT44, TRMT5, TRMT6, TRMT61A, TRMT61B, TRMT9B, TRMU, TRNAU1AP, TRNP1,
TRNT1, TROAP, TROAP-AS1, TRPA1, TRPC1, TRPC3, TRPC4, TRPC4AP, TRPC6, TRPC6P5, TRPC7, TRPM1, TRPM2, TRPM4, TRPM7, TRPM8, TRPS1, TRPT1, TRPV1, TRPV2, TRPV3, TRPV4, TRPV6, TRRAP, TRUB1,
TRUB2, TSACC, TSBP1, TSC1, TSC2, TSC22D1, TSC22D1-AS1, TSC22D2, TSC22D3, TSC22D4, TSEN15, TSEN2, TSEN34, TSEN54, TSFM, TSG101, TSGA10, TSHR, TSHZ1, TSHZ2, TSHZ3, TSKS, TSKU, TSKU-AS1, TSLIG1,
TSLIG2, TSLIG3B, TSLIG3C, TSLP, TSN, TSNARE1, TSNAX, TSNAX-DISC1, TSNAX-DT, TSNAXIP1, TSPAN1, TSPAN10, TSPAN12, TSPAN13, TSPAN15, TSPAN17, TSPAN18, TSPAN19, TSPAN2, TSPAN3, TSPAN31, TSPAN33, TSPAN4, TSPAN5, TSPAN6,
TSPAN7, TSPAN9, TSPEAR-AS1, TSPO, TSPOAP1, TSPOAP1-AS1, TSPY26P, TSPYL1, TSPYL2, TSPYL4, TSPYL5, TSR1, TSR2, TSR3, TSSC4, TSSK3, TSSK6, TST, TSTD1, TSTD2, TSTD3, TTBK1, TTBK2, TTC1, TTC12,
TTC12-DT, TTC13, TTC14, TTC14-DT, TTC16, TTC17, TTC19, TTC21A, TTC21B, TTC22, TTC23, TTC23L, TTC23L-AS1, TTC24, TTC27, TTC28, TTC28-AS1, TTC29, TTC3, TTC31, TTC32, TTC33, TTC34, TTC36, TTC36-AS1,
TTC38, TTC39A, TTC39A-AS1, TTC39B, TTC39C, TTC39C-AS1, TTC4, TTC41P, TTC4P1, TTC5, TTC6, TTC7A, TTC7B, TTC7B-AS1, TTC8, TTC9, TTC9-DT, TTC9C, TTF1, TTF2, TTI1, TTI2, TTK, TTL, TTLL1,
TTLL11, TTLL11-IT1, TTLL12, TTLL13, TTLL3, TTLL4, TTLL5, TTLL6, TTLL7, TTLL9, TTN, TTPA, TTPAL, TTYH2, TTYH3, TUB, TUBA1A, TUBA1B, TUBA1C, TUBA3FP, TUBA4A, TUBA4B, TUBA8, TUBAL3, TUBAP10,
TUBAP13, TUBAP4, TUBB, TUBB2A, TUBB2B, TUBB3, TUBB4A, TUBB4B, TUBB6, TUBB8, TUBB8P1, TUBB8P5, TUBB8P6, TUBBP11, TUBD1, TUBE1, TUBG1, TUBG2, TUBGCP2, TUBGCP3, TUBGCP4, TUBGCP5, TUBGCP6, TUFM, TUFT1,
TUG1, TULP3, TULP4, TUSC1, TUSC2, TUSC3, TUT1, TUT4, TUT7, TVP23A, TVP23B, TVP23C, TVP23C-CDRT4, TWF1, TWF2, TWF2-DT, TWIST1, TWNK, TWSG1, TWSG1-DT, TXK, TXLNA, TXLNB, TXLNG, TXN,
TXN2, TXNDC11, TXNDC12, TXNDC15, TXNDC16, TXNDC17, TXNDC5, TXNDC9, TXNIP, TXNL1, TXNL4A, TXNL4B, TXNRD1, TXNRD1-AS1, TXNRD2, TXNRD3, TYK2, TYMP, TYMS, TYRO3, TYRP1, TYSND1, TYW1, TYW1B, TYW2,
TYW3, TYW5, TZMP1, U2AF1, U2AF1L4, U2AF2, U2SURP, U2SURP-AS1, U47924.2, U62317.1, U7, U73169.1, U95743.1, UACA, UAP1, UAP1L1, UBA1, UBA2, UBA3, UBA5, UBA52, UBA6, UBA6-DT, UBAC1, UBAC2,
UBAC2-AS1, UBALD1, UBALD2, UBAP1, UBAP2, UBAP2L, UBASH3B, UBB, UBC, UBE2A, UBE2B, UBE2C, UBE2CP2, UBE2D1, UBE2D2, UBE2D3, UBE2D4, UBE2E1, UBE2E2, UBE2E2-DT, UBE2E3, UBE2F, UBE2F-SCLY, UBE2FP3, UBE2G1,
UBE2G2, UBE2H, UBE2I, UBE2I-AS1, UBE2J1, UBE2J2, UBE2K, UBE2L3, UBE2L5, UBE2L6, UBE2M, UBE2N, UBE2O, UBE2Q1, UBE2Q2, UBE2Q2P1, UBE2Q2P2, UBE2Q2P6, UBE2R2, UBE2R2-AS1, UBE2S, UBE2T, UBE2V1, UBE2V1P4, UBE2V2,
UBE2W, UBE2Z, UBE3A, UBE3B, UBE3C, UBE3D, UBE4A, UBE4B, UBFD1, UBIAD1, UBL3, UBL4A, UBL5, UBL7, UBL7-DT, UBLCP1, UBN1, UBN2, UBOX5, UBOX5-AS1, UBP1, UBQLN1, UBQLN1-AS1, UBQLN2, UBQLN4,
UBR1, UBR2, UBR3, UBR4, UBR5, UBR7, UBTD1, UBTD2, UBTF, UBTFL9, UBXN1, UBXN11, UBXN2A, UBXN2B, UBXN4, UBXN6, UBXN7, UBXN7-AS1, UBXN8, UCA1, UCHL1, UCHL1-DT, UCHL3, UCHL5, UCK1,
UCK2, UCKL1, UCN, UCN2, UCP1, UCP2, UEVLD, UFC1, UFD1, UFD1-AS1, UFL1, UFM1, UFSP1, UFSP2, UGCG, UGDH, UGDH-AS1, UGGT1, UGGT2, UGP2, UGT1A10, UGT1A6, UGT2B15, UGT2B4, UGT2B7,
UGT8, UHMK1, UHRF1, UHRF2, UICLM, UIMC1, ULBP1, ULBP2, ULBP3, ULK1, ULK2, ULK3, ULK4, UMAD1, UMLILO, UMODL1, UMPS, UNC119, UNC119B, UNC13A, UNC13B, UNC13D, UNC45A, UNC45B, UNC50,
UNC5A, UNC5B, UNC5B-AS1, UNC5CL, UNC5D, UNC79, UNC80, UNC93B1, UNG, UNK, UNKL, UNKL-AS1, UPF1, UPF2, UPF3A, UPF3B, UPK1A, UPK2, UPK3A, UPK3B, UPP1, UPP2, UPRT, UQCC1, UQCC2,
UQCC3, UQCC4, UQCC5, UQCC6, UQCR10, UQCR11, UQCRB, UQCRB-AS1, UQCRBP2, UQCRC1, UQCRC2, UQCRFS1-DT, UQCRH, UQCRQ, URB1, URB2, URGCP, URGCP-MRPS24, URI1, URM1, UROD, UROS, USB1, USE1, USF1,
USF2, USF3, USH1C, USH1G, USHBP1, USO1, USP1, USP10, USP11, USP12, USP13, USP14, USP15, USP16, USP17L18, USP17L24, USP18, USP19, USP2, USP2-AS1, USP20, USP21, USP22, USP24, USP25,
USP27X, USP27X-DT, USP28, USP3, USP3-AS1, USP30, USP31, USP32, USP33, USP34, USP34-DT, USP35, USP36, USP37, USP38, USP38-DT, USP39, USP4, USP40, USP41P, USP42, USP43, USP44, USP45, USP46,
USP46-DT, USP47, USP48, USP49, USP5, USP53, USP54, USP6NL, USP6NL-AS1, USP7, USP8, USP9X, USPL1, UST, UTP11, UTP14A, UTP15, UTP18, UTP20, UTP23, UTP25, UTP3, UTP4, UTP6, UTRN,
UTS2B, UVRAG, UVSSA, UXS1, UXT, UXT-AS1, VAC14, VAC14-AS1, VAMP1, VAMP2, VAMP3, VAMP4, VAMP7, VAMP8, VANGL1, VANGL2, VAPA, VAPB, VARS1, VARS2, VASH1, VASH2, VASN, VASP, VAT1,
VAT1L, Vault-3, VAV1, VAV2, VAV3, VAX1, VAX2, VBP1, VCAM1, VCAN-AS1, VCF1, VCF2, VCL, VCP, VCPIP1, VCPKMT, VDAC1, VDAC2, VDAC3, VDR, VEGFA, VEGFB, VEGFC, VEPH1, VESTAR,
VEZF1, VEZT, VGF, VGLL3, VGLL4, VHL, VILL, VIM, VIM-AS1, VIP, VIPAS39, VIPR1, VIRMA, VIRMA-DT, VIT, VKORC1, VKORC1L1, VLDLR, VLDLR-AS1, VMA12, VMA21, VMA22, VMAC, VMP1, VN1R13P,
VN1R2, VN1R38P, VN1R53P, VN2R10P, VNN2, VNN3P, VOPP1, VPS11, VPS13A, VPS13A-AS1, VPS13B, VPS13B-DT, VPS13C, VPS13D, VPS16, VPS18, VPS25, VPS26A, VPS26B, VPS26C, VPS28, VPS29, VPS33A, VPS33B, VPS33B-DT,
VPS35, VPS35L, VPS35P1, VPS36, VPS37A, VPS37B, VPS37C, VPS37D, VPS39, VPS41, VPS45, VPS4A, VPS4B, VPS50, VPS51, VPS52, VPS53, VPS54, VPS72, VPS8, VPS9D1, VPS9D1-AS1, VRK1, VRK2, VRK3,
VRTN, VSIG10, VSIG10L, VSIR, VSNL1, VSTM2A, VSTM2L, VSTM4, VSTM5, VTA1, VTCN1, VTI1A, VTI1B, VTN, VTRNA1-1, VTRNA1-2, VTRNA1-3, VTRNA2-1, VWA1, VWA3B, VWA5A, VWA5B1, VWA5B2, VWA7, VWA8,
VWA8-AS1, VWC2L, VWDE, VWF, VXN, WAC, WAPL, WAPL-DT, WARS1, WARS2, WARS2-AS1, WAS, WASF1, WASF2, WASF3, WASH3P, WASHC2A, WASHC2C, WASHC2FP, WASHC3, WASHC4, WASHC5, WASL, WASL-DT, WBP1,
WBP11, WBP2, WBP2NL, WBP4, WDCP, WDFY1, WDFY2, WDFY3, WDFY3-AS2, WDFY4, WDHD1, WDPCP, WDR1, WDR11, WDR11-DT, WDR12, WDR13, WDR17, WDR18, WDR19, WDR20, WDR24, WDR25, WDR26, WDR27,
WDR3, WDR31, WDR33, WDR35, WDR35-DT, WDR36, WDR37, WDR38, WDR4, WDR41, WDR43, WDR44, WDR45, WDR45B, WDR46, WDR47, WDR48, WDR5, WDR53, WDR54, WDR55, WDR59, WDR5B, WDR5B-DT, WDR6,
WDR62, WDR64, WDR7, WDR70, WDR72, WDR73, WDR74, WDR75, WDR76, WDR77, WDR81, WDR82, WDR83, WDR83OS, WDR86-AS1, WDR87, WDR89, WDR90, WDR91, WDR93, WDSUB1, WDTC1, WEE1, WEE2-AS1, WFDC1,
WFDC11, WFDC13, WFDC2, WFDC21P, WFDC3, WFDC6, WFS1, WHAMM, WHAMMP4, WHR1, WHRN, WHSC1L2P, WIF1, WIPF1, WIPF2, WIPI1, WIPI2, WIZ, WLS, WNK1, WNK2, WNK3, WNK4, WNT10A, WNT10B,
WNT11, WNT2, WNT2B, WNT3, WNT3A, WNT4, WNT5A, WNT5A-AS1, WNT5B, WNT6, WNT7A, WNT7B, WNT9A, WNT9B, WRAP53, WRAP73, WRN, WRNIP1, WSB1, WSB2, WSCD1, WSCD2, WT1, WT1-AS, WTAP,
WTAPP1, WWC1, WWC2, WWC2-AS1, WWC2-AS2, WWC3, WWOX, WWP1, WWP2, WWTR1, WWTR1-AS1, XAB2, XAGE2, XBP1, XCR1, XDH, XG, XIAP, XIRP2, XK, XKR4, XKR4-AS1, XKR5, XKR6, XKR7,
XKR8, XKR9, XNDC1N, XPA, XPC, XPNPEP1, XPNPEP3, XPO1, XPO4, XPO5, XPO6, XPO7, XPOT, XPOTP1, XPR1, XRCC1, XRCC2, XRCC3, XRCC4, XRCC5, XRCC6, XRCC6P4, XRN1, XRN2, XRRA1,
XTBD1, XTBD1P3, XXYLT1, XXYLT1-AS1, XYLB, XYLT1, XYLT2, YAE1, YAE1-DT, YAF2, YAP1, YAP1-DT, YARS1, YARS2, YBEY, YBX1, YBX1P7, YBX2, YBX3, YDJC, YEATS2, YES1, YIF1A, YIF1B, YIPF1,
YIPF2, YIPF3, YIPF4, YIPF5, YIPF6, YIPF7, YJU2, YJU2B, YKT6, YLPM1, YME1L1, YOD1, YPEL1, YPEL2, YPEL3, YPEL3-DT, YPEL4, YPEL5, YRDC, YTHDC1, YTHDC2, YTHDF1, YTHDF2, YTHDF3, YWHAB,
YWHAE, YWHAG, YWHAH, YWHAH-AS1, YWHAQ, YWHAZ, YY1, YY1AP1, Y_RNA, Z69720.1, Z82214.1, Z82244.2, Z93241.1, Z93930.2, Z93930.3, Z94721.1, Z95114.4, Z97192.3, Z97198.1, Z97653.1, Z98752.4, Z98941.1, Z99572.1, Z99774.1, Z99916.1,
Z99943.1, ZACN, ZAR1L, ZBBX, ZBED1, ZBED11, ZBED2, ZBED3, ZBED3-AS1, ZBED4, ZBED5, ZBED5-AS1, ZBED6, ZBED8, ZBED8L, ZBP1, ZBTB1, ZBTB10, ZBTB11, ZBTB11-AS1, ZBTB12, ZBTB14, ZBTB16, ZBTB17, ZBTB18,
ZBTB2, ZBTB20, ZBTB20-AS3, ZBTB20-AS4, ZBTB20-AS5, ZBTB21, ZBTB22, ZBTB24, ZBTB25, ZBTB26, ZBTB3, ZBTB33, ZBTB34, ZBTB35, ZBTB37, ZBTB38, ZBTB39, ZBTB4, ZBTB40, ZBTB41, ZBTB42, ZBTB43, ZBTB44, ZBTB44-DT, ZBTB45,
ZBTB46, ZBTB47, ZBTB48, ZBTB49, ZBTB5, ZBTB6, ZBTB7A, ZBTB7B, ZBTB7C, ZBTB8A, ZBTB8B, ZBTB9, ZC2HC1A, ZC2HC1C, ZC3H10, ZC3H11A, ZC3H12A, ZC3H12C, ZC3H12D, ZC3H13, ZC3H14, ZC3H15, ZC3H18, ZC3H3, ZC3H4,
ZC3H6, ZC3H7A, ZC3H7B, ZC3H8, ZC3HAV1, ZC3HAV1L, ZC3HC1, ZC4H2, ZCCHC10, ZCCHC12, ZCCHC14, ZCCHC17, ZCCHC18, ZCCHC2, ZCCHC24, ZCCHC3, ZCCHC4, ZCCHC7, ZCCHC8, ZCCHC9, ZCRB1, ZCWPW1, ZCWPW2, ZDBF2, ZDHHC1,
ZDHHC11, ZDHHC12, ZDHHC13, ZDHHC14, ZDHHC15, ZDHHC16, ZDHHC17, ZDHHC18, ZDHHC19, ZDHHC1P1, ZDHHC2, ZDHHC20, ZDHHC20P2, ZDHHC21, ZDHHC22, ZDHHC23, ZDHHC24, ZDHHC3, ZDHHC4, ZDHHC5, ZDHHC6, ZDHHC7, ZDHHC8, ZDHHC8BP, ZDHHC9,
ZEB1, ZEB1-AS1, ZEB2, ZEB2-AS1, ZER1, ZFAND1, ZFAND2A, ZFAND2A-DT, ZFAND2B, ZFAND3, ZFAND3-DT, ZFAND4, ZFAND5, ZFAND6, ZFAS1, ZFAT, ZFC3H1, ZFHX2, ZFHX3, ZFHX3-AS1, ZFHX4, ZFHX4-AS1, ZFP1, ZFP14, ZFP2,
ZFP28, ZFP28-DT, ZFP30, ZFP36, ZFP36L1, ZFP36L2, ZFP37, ZFP41, ZFP57, ZFP62, ZFP64, ZFP69B, ZFP82, ZFP90, ZFP91, ZFPL1, ZFPM1, ZFPM2, ZFR, ZFR2, ZFTA, ZFTRAF1, ZFX, ZFX-AS1, ZFYVE1,
ZFYVE16, ZFYVE19, ZFYVE21, ZFYVE26, ZFYVE27, ZFYVE28, ZFYVE9, ZG16B, ZGLP1, ZGPAT, ZGRF1, ZHX1, ZHX1-C8orf76, ZHX2, ZHX3, ZIC2, ZIC4, ZKSCAN1, ZKSCAN2, ZKSCAN2-DT, ZKSCAN3, ZKSCAN4, ZKSCAN5, ZKSCAN8, ZMAT1,
ZMAT2, ZMAT3, ZMAT4, ZMAT5, ZMIZ1, ZMIZ1-AS1, ZMIZ2, ZMPSTE24, ZMYM1, ZMYM2, ZMYM3, ZMYM4, ZMYM5, ZMYM6, ZMYND10, ZMYND11, ZMYND12, ZMYND15, ZMYND19, ZMYND8, ZNF10, ZNF100, ZNF101, ZNF106, ZNF107,
ZNF112, ZNF114, ZNF12, ZNF121, ZNF133, ZNF134, ZNF135, ZNF136, ZNF138, ZNF14, ZNF140, ZNF141, ZNF142, ZNF143, ZNF143-AS1, ZNF146, ZNF148, ZNF155, ZNF16, ZNF160, ZNF165, ZNF169, ZNF17, ZNF174, ZNF175,
ZNF18, ZNF180, ZNF181, ZNF182, ZNF184, ZNF185, ZNF189, ZNF19, ZNF195, ZNF2, ZNF20, ZNF200, ZNF202, ZNF205, ZNF207, ZNF211, ZNF212, ZNF213, ZNF213-AS1, ZNF214, ZNF217, ZNF219, ZNF22, ZNF22-AS1, ZNF221,
ZNF222, ZNF223, ZNF224, ZNF225, ZNF225-AS1, ZNF226, ZNF227, ZNF229, ZNF23, ZNF230, ZNF230-DT, ZNF232, ZNF232-AS1, ZNF233, ZNF234, ZNF235, ZNF236, ZNF236-DT, ZNF239, ZNF24, ZNF248, ZNF25, ZNF25-DT, ZNF250, ZNF251,
ZNF252P, ZNF252P-AS1, ZNF253, ZNF254, ZNF256, ZNF257, ZNF26, ZNF260, ZNF263, ZNF264, ZNF266, ZNF267, ZNF268, ZNF271P, ZNF273, ZNF274, ZNF276, ZNF276-AS1, ZNF277, ZNF277-AS1, ZNF28, ZNF280B, ZNF280C, ZNF280D, ZNF281,
ZNF282, ZNF283, ZNF284, ZNF285, ZNF286A, ZNF286B, ZNF287, ZNF292, ZNF295-AS1, ZNF296, ZNF3, ZNF30, ZNF300, ZNF300P1, ZNF302, ZNF304, ZNF311, ZNF316, ZNF317, ZNF318, ZNF319, ZNF32, ZNF320, ZNF321P, ZNF322,
ZNF324, ZNF324B, ZNF326, ZNF329, ZNF331, ZNF333, ZNF334, ZNF335, ZNF337, ZNF337-AS1, ZNF33A, ZNF33B, ZNF33CP, ZNF34, ZNF341, ZNF341-AS1, ZNF343, ZNF345, ZNF346, ZNF347, ZNF35, ZNF350, ZNF354A, ZNF354B, ZNF354C,
ZNF358, ZNF362, ZNF365, ZNF367, ZNF37A, ZNF37BP, ZNF382, ZNF383, ZNF384, ZNF385A, ZNF385B, ZNF385C, ZNF385D, ZNF385D-AS2, ZNF391, ZNF394, ZNF395, ZNF396, ZNF397, ZNF398, ZNF407, ZNF407-AS1, ZNF408, ZNF41, ZNF410,
ZNF414, ZNF415, ZNF416, ZNF417, ZNF418, ZNF419, ZNF420, ZNF423, ZNF425, ZNF426, ZNF426-DT, ZNF428, ZNF429, ZNF43, ZNF430, ZNF431, ZNF432, ZNF433, ZNF433-AS1, ZNF436, ZNF436-AS1, ZNF438, ZNF439, ZNF44, ZNF440,
ZNF441, ZNF442, ZNF443, ZNF444, ZNF445, ZNF446, ZNF449, ZNF45, ZNF451, ZNF460, ZNF460-AS1, ZNF461, ZNF462, ZNF467, ZNF468, ZNF470, ZNF470-DT, ZNF471, ZNF473, ZNF473-AS1, ZNF474, ZNF475, ZNF48, ZNF480, ZNF483,
ZNF484, ZNF485, ZNF486, ZNF487, ZNF488, ZNF490, ZNF491, ZNF493, ZNF496, ZNF497, ZNF500, ZNF501, ZNF503, ZNF503-AS2, ZNF506, ZNF507, ZNF510, ZNF511, ZNF511-PRAP1, ZNF512, ZNF512B, ZNF513, ZNF514, ZNF516, ZNF516-AS1,
ZNF516-DT, ZNF517, ZNF518A, ZNF518B, ZNF519, ZNF521, ZNF524, ZNF525, ZNF526, ZNF527, ZNF528, ZNF528-AS1, ZNF529, ZNF529-AS1, ZNF530, ZNF532, ZNF536, ZNF540, ZNF542P, ZNF543, ZNF544, ZNF546, ZNF547, ZNF548, ZNF549,
ZNF550, ZNF551, ZNF552, ZNF554, ZNF555, ZNF556, ZNF557, ZNF558, ZNF559, ZNF559-ZNF177, ZNF561, ZNF561-AS1, ZNF562, ZNF563, ZNF564, ZNF565, ZNF566, ZNF566-AS1, ZNF567, ZNF568, ZNF569, ZNF56P, ZNF57, ZNF570, ZNF571,
ZNF572, ZNF574, ZNF575, ZNF576, ZNF577, ZNF578, ZNF579, ZNF580, ZNF581, ZNF582, ZNF582-DT, ZNF583, ZNF584, ZNF585A, ZNF585B, ZNF586, ZNF587, ZNF587B, ZNF589, ZNF592, ZNF593, ZNF594, ZNF594-DT, ZNF595, ZNF596,
ZNF598, ZNF599, ZNF600, ZNF605, ZNF606, ZNF606-AS1, ZNF607, ZNF608, ZNF609, ZNF610, ZNF611, ZNF613, ZNF614, ZNF615, ZNF616, ZNF618, ZNF619, ZNF620, ZNF621, ZNF622, ZNF623, ZNF624, ZNF625, ZNF626, ZNF627,
ZNF628, ZNF629, ZNF630, ZNF638, ZNF639, ZNF641, ZNF644, ZNF646, ZNF648, ZNF649, ZNF649-AS1, ZNF652, ZNF652-AS1, ZNF653, ZNF654, ZNF655, ZNF658, ZNF66, ZNF664, ZNF665, ZNF667, ZNF667-AS1, ZNF668, ZNF669, ZNF670,
ZNF670-ZNF695, ZNF671, ZNF672, ZNF674, ZNF674-AS1, ZNF675, ZNF680, ZNF681, ZNF682, ZNF684, ZNF687, ZNF687-AS1, ZNF688, ZNF689, ZNF69, ZNF691, ZNF691-DT, ZNF692, ZNF692-DT, ZNF695, ZNF696, ZNF697, ZNF699, ZNF7, ZNF70,
ZNF700, ZNF701, ZNF702P, ZNF703, ZNF704, ZNF705A, ZNF706, ZNF708, ZNF709, ZNF71, ZNF710, ZNF711, ZNF713, ZNF714, ZNF717, ZNF718, ZNF721, ZNF724, ZNF727, ZNF736, ZNF737, ZNF738, ZNF74, ZNF740, ZNF746,
ZNF747, ZNF747-DT, ZNF749, ZNF75A, ZNF75D, ZNF76, ZNF761, ZNF763, ZNF764, ZNF765, ZNF766, ZNF767P, ZNF768, ZNF77, ZNF770, ZNF771, ZNF772, ZNF773, ZNF774, ZNF775, ZNF776, ZNF777, ZNF778, ZNF778-DT, ZNF780A,
ZNF780B, ZNF781, ZNF782, ZNF783, ZNF784, ZNF785, ZNF786, ZNF787, ZNF789, ZNF79, ZNF790, ZNF790-AS1, ZNF791, ZNF792, ZNF793, ZNF793-AS1, ZNF799, ZNF8, ZNF8-DT, ZNF8-ERVK3-1, ZNF800, ZNF804B, ZNF805, ZNF808, ZNF81,
ZNF813, ZNF814, ZNF816, ZNF816-ZNF321P, ZNF818P, ZNF821, ZNF823, ZNF827, ZNF829, ZNF83, ZNF830, ZNF833P, ZNF835, ZNF836, ZNF837, ZNF839, ZNF84, ZNF84-DT, ZNF841, ZNF843, ZNF844, ZNF845, ZNF850, ZNF850-DT, ZNF852,
ZNF853, ZNF860, ZNF862, ZNF865, ZNF875, ZNF876P, ZNF878, ZNF879, ZNF880, ZNF888, ZNF891, ZNF892, ZNF90, ZNF91, ZNF92, ZNF93, ZNF99, ZNFX1, ZNG1A, ZNG1B, ZNG1C, ZNG1E, ZNG1F, ZNHIT1, ZNHIT2,
ZNHIT3, ZNHIT6, ZNRD2, ZNRF1, ZNRF2, ZNRF3, ZNRF3-AS1, ZP1, ZP3, ZPLD1, ZPR1, ZRANB2, ZRANB2-DT, ZRANB3, ZRSR2, ZSCAN1, ZSCAN10, ZSCAN12, ZSCAN16, ZSCAN16-AS1, ZSCAN18, ZSCAN2, ZSCAN20, ZSCAN21, ZSCAN22,
ZSCAN23, ZSCAN25, ZSCAN26, ZSCAN29, ZSCAN30, ZSCAN31, ZSCAN32, ZSCAN5A, ZSCAN5A-AS1, ZSCAN9, ZSWIM1, ZSWIM2, ZSWIM3, ZSWIM4, ZSWIM5, ZSWIM6, ZSWIM7, ZSWIM8, ZSWIM8-AS1, ZSWIM9, ZUP1, ZW10, ZWILCH, ZWINT, ZXDB,
ZXDC, ZYG11A, ZYG11B, ZYX, ZZEF1, ZZZ3
